GO0005113 patched binding
Mus musculus, miEAA, miRWalk GO mature

microRNAs (16):
mmu-miR-103-3p, mmu-miR-107-3p, mmu-miR-125b-5p, mmu-miR-17-5p, mmu-miR-181a-5p, mmu-miR-190a-5p, mmu-miR-19b-3p, mmu-miR-297a-5p, mmu-miR-301b-3p, mmu-miR-324-5p, mmu-miR-326-3p, mmu-miR-340-5p, mmu-miR-425-5p, mmu-miR-466h-5p, mmu-miR-758-3p, mmu-miR-9-5p
